regulation of grooming behavior
Bos taurus, Gene Ontology annotations

Any process that modulates the frequency, rate or extent of grooming behavior.

Identifier: GO:2000821
Synonyms: regulation of grooming behaviour
Parent terms: is a regulation of behavior
Regulates: regulates grooming behavior
Aspect: biological process
Evidence codes: IEA electronic annotation

Genes annotated directly (2):
- DLG4 (discs large MAGUK scaffold protein 4): involved in, IEA
- CNTNAP4 (contactin associated protein family member 4): involved in, IEA
